Organism: Drosophila melanogaster
Source: Gene Ontology annotations
Aspect: biological process
Evidence codes: IBA biological aspect of ancestor; IDA direct assay; IEA electronic annotation; IMP mutant phenotype; ISS sequence or structural similarity

Genes annotated directly (6):
- CG12863 (uncharacterized protein): involved in, IEA; IBA
- CG3527 (uncharacterized protein): involved in, ISS
- CG8545 (uncharacterized protein): involved in, IMP PMID:41188020
- CG8939 (uncharacterized protein): involved in, IEA; IBA
- Mettl5 (Methyltransferase like 5): involved in, IDA PMID:32350990; IBA
- Trmt112 (tRNA methyltransferase subunit 11-2): involved in, IDA PMID:32350990

Genes annotated directly: involved in, IBA (6):
Fib, CG11837, mtTFB2, mtTFB1, CG10909, Mrm2

Further genes annotated to more specific terms (10):
- CG10903 (uncharacterized protein)
- CG11109 (uncharacterized protein)
- CG12128 (uncharacterized protein)
- CG14100 (uncharacterized protein)
- CG14683 (uncharacterized protein)
- nop5 (nop5)
- Nop56 (Nop56)
- Nopp140 (Nopp140)
- Nsun5 (Nop2/Sun-like domain containing protein 5)
- U3-55K (U3 small nuclear riboprotein factor 55K)

GO term: rRNA methylation
The posttranscriptional addition of methyl groups to specific residues in an rRNA molecule.
Identifier: GO:0031167
Parent terms: is a rRNA modification; is a RNA methylation
Child terms with annotated genes: rRNA 2'-O-methylation (6); rRNA base methylation (7)
